Organism: Homo sapiens
Source: DisGeNET, all sources
Class: Finding

Score 0.1 to 0.3 (26):
NR0B1, AR, CYB5A, CYP11A1, CYP17A1, ERCC6, ESR2, NR5A1, GATA4, GDF9, HSD3B2, MAP3K1, SOX9, SRY, VAMP7, WT1, CNBP, ZFPM2, WWOX, PPP2R3C, FANCM, DMRT3, MCM8, KISS1R, CBX2,
NSMCE2

Disease: Elevated circulating follicle stimulating hormone level
UMLS: C4021550
